glucosamine-6-phosphate deaminase activity
Candida albicans SC5314, Gene Ontology annotations

Catalysis of the reaction: D-glucosamine 6-phosphate + H2O = beta-D-fructose 6-phosphate + NH4.

Identifier: GO:0004342
Parent terms: is a deaminase activity
Aspect: molecular function
Evidence codes: IBA biological aspect of ancestor; IDA direct assay; IEA electronic annotation; ISS sequence or structural similarity

Genes annotated directly (1):
- NAG1 (Nag1p): enables, IDA PMID:7683645; IEA; ISS PMID:11114181; IBA
